sodium:chloride symporter activity
Homo sapiens, Harmonizome dataset GO Molecular Function Annotations 2025

Catalysis of the transfer of a solute or solutes from one side of a membrane to the other according to the reaction: Na+(out) + Cl-(out) = Na+(in) + Cl-(in). (Gene Ontology, GO_0015378)

Link: http://amigo.geneontology.org/amigo/term/GO:0015378
Set type: molecular function
Association: gene-molecular function associations from curated gene annotations
Measurement: association by literature curation

Genes (15):
- SLC12A1 (solute carrier family 12 member 1)
- SLC12A2 (solute carrier family 12 member 2)
- SLC12A3 (solute carrier family 12 member 3)
- SLC18A1 (solute carrier family 18 member A1)
- SLC18A2 (solute carrier family 18 member A2)
- SLC6A1 (solute carrier family 6 member 1)
- SLC6A11 (solute carrier family 6 member 11)
- SLC6A12 (solute carrier family 6 member 12)
- SLC6A13 (solute carrier family 6 member 13)
- SLC6A18 (solute carrier family 6 member 18)
- SLC6A2 (solute carrier family 6 member 2)
- SLC6A3 (solute carrier family 6 member 3)
- SLC6A4 (solute carrier family 6 member 4)
- SLC6A6 (solute carrier family 6 member 6)
- SLC6A8 (solute carrier family 6 member 8)
